mitochondrial fatty acid beta-oxidation of saturated fatty acids
Homo sapiens, Harmonizome dataset Reactome Pathways

Link: http://www.reactome.org/PathwayBrowser/#/R-HSA-77286
Set type: pathway
Association: protein-pathway associations from curated pathways
Measurement: association by literature curation

Genes (8):
- ACADL (acyl-CoA dehydrogenase long chain)
- ACADM (acyl-CoA dehydrogenase medium chain)
- ACADS (acyl-CoA dehydrogenase short chain)
- ACADVL (acyl-CoA dehydrogenase very long chain)
- ECHS1 (enoyl-CoA hydratase, short chain 1)
- HADH (hydroxyacyl-CoA dehydrogenase)
- HADHA (hydroxyacyl-CoA dehydrogenase trifunctional multienzyme complex subunit alpha)
- HADHB (hydroxyacyl-CoA dehydrogenase trifunctional multienzyme complex subunit beta)
